regulation of microvillus length
Bos taurus, Gene Ontology annotations

A process that modulates the length of a microvillus.

Identifier: GO:0032532
Parent terms: is a regulation of microvillus organization; is a regulation of cell projection size
Aspect: biological process
Evidence codes: IEA electronic annotation; ISS sequence or structural similarity

Genes annotated directly (2):
- USH1C (USH1 protein network component harmonin): involved in, ISS
- PLS1 (plastin 1): involved in, IEA
